# NONHSAG037116

Organism: Homo sapiens
Source: miEAA, NPInter mature

microRNAs (3):
- hsa-miR-204-3p
- hsa-miR-211-3p
- hsa-miR-324-3p
